# Brachyturricephaly

Organism: Homo sapiens
Source: DisGeNET, all sources
Class: Finding

Score 0.1 to 0.3 (9):
FGFR1, FGFR2, FHL1, MSX2, PEX1, SKI, RECQL4, FAM20C, SP7

UMLS: C1857484
